# dopachrome isomerase activity

Organism: Homo sapiens
Source: Gene Ontology annotations
Aspect: molecular function
Evidence codes: IBA biological aspect of ancestor; IDA direct assay; IEA electronic annotation; ISS sequence or structural similarity; TAS traceable author statement

Catalysis of the reaction: L-dopachrome = 5,6-dihydroxyindole-2-carboxylate.

Genes annotated directly (3):
- DCT (dopachrome tautomerase): enables, IEA; ISS; IBA
- DDT (D-dopachrome tautomerase): enables, TAS PMID:9480844
- MIF (macrophage migration inhibitory factor): enables, IDA PMID:17526494; IEA

Identifier: GO:0004167
Synonyms: dopachrome delta-isomerase activity
Parent terms: is a intramolecular oxidoreductase activity, transposing C=C bonds
